Organism: Homo sapiens
Source: DisGeNET, all sources
Class: Disease or Syndrome

Score below 0.1, mostly text-mined (6):
- ACTB (actin beta)
- DES (desmin)
- EGFR (epidermal growth factor receptor)
- FN1 (fibronectin 1)
- GAPDH (glyceraldehyde-3-phosphate dehydrogenase)
- TGFA (transforming growth factor alpha)

Disease: Fibromatosis, Palmar
UMLS: C4085370
